Gene set: PMC10474116__F3
Species: Homo sapiens
Database: Harmonizome dataset PFOCR Pathway Figure Associations 2024
Description: Pathways of mitochondrial quality control (Pathway Figure Optical Character Recognition, )
Study: PMC10474116
Link: https://pfocr.wikipathways.org/figures/PMC10474116__F3.html
Set type: pathway
Association: protein-pathway associations extracted from figures in published literature
Measurement: association by literature curation

Genes (8):
- ATF4 (activating transcription factor 4)
- CLPP (caseinolytic mitochondrial matrix peptidase proteolytic subunit)
- ENDOG (endonuclease G)
- ATF5 (activating transcription factor 5)
- BNIP3 (BCL2 interacting protein 3)
- NRF1 (nuclear respiratory factor 1)
- FUNDC1 (FUN14 domain containing 1)
- YME1L1 (YME1 like 1 ATPase)
